# metal ion binding

Organism: Candida parapsilosis CDC317
Source: Gene Ontology annotations
Aspect: molecular function
Evidence codes: IEA electronic annotation

Binding to a metal ion.

Genes annotated directly: enables, IEA (50):
AFP99, AGE2, ATX1, AXL1, CAR1, CCC2, CCS1, CPAR2_100040, CPAR2_100590, CPAR2_100790, CPAR2_101410, CPAR2_102070, CPAR2_108080, CPAR2_207820, CPAR2_210370, CPAR2_211670, CPAR2_213440, CPAR2_213500, CPAR2_407660, CPAR2_500330, CPAR2_500390, CPAR2_503760, CPAR2_601480, CPAR2_602270, CPAR2_701190,
CPAR2_703870, CPAR2_802200, CPAR2_806780, CPAR2_807520, CPAR2_807540, CRP1, CYM1, EXO1, FAB1, GLO1, HEM2, HIS4, MAS1, MAS2, NUC1, PEP7, QCR2, RAD16, SOD2, SOD4, SOD6, STE23, VPS27, YTH1, ZSF1

Further genes annotated to more specific terms (268):
GAL4, CPAR2_802280, CPAR2_802340, AMO2, SEC23, CPAR2_805870, RPA12, CPAR2_400580, CPAR2_402730, APN1, CPAR2_210240, LKH1, ERG3, CPAR2_700180, LAP41, NTC1, UME7, DIT2, CPAR2_205880, CPAR2_205220, CapafMp06.2, HAL9, FCR1, THG1, CPAR2_105400,
CPAR2_400830, CPAR2_107250, CPAR2_704370, ASH1, ARG81, ERG5, CPAR2_800560, ERG251, ZCF8, CAT8, ERG11, ZCF13, CPAR2_102680, AFG3, PGM2, CPAR2_503620, CPAR2_401970, CPAR2_601840, SUR2, PPT2, CPAR2_107840, CPAR2_204220, ARG83, ZCF20, CPAR2_405260,
CPAR2_203780, CPAR2_404980, SCS7, CPAR2_304260, CPAR2_403840, SEF2, CDG1, PRS1, CPAR2_601950, CPAR2_101310, TAC1, ZCF11, SIZ1, LYS144, ARO80, CPAR2_401280, CPAR2_502870, CPAR2_210670, MAC1, PUT3, CPAR2_204460, ZPR1, CPAR2_211340, CPAR2_600280, CPAR2_303950,
CPAR2_210620, CPAR2_802060, FCA1, RPC11, CPAR2_702200, ECM22, PEX2, WAR1, ZCF16, CPAR2_401980, DUT1, CPAR2_400290, CPAR2_501570, LYS14, CPAR2_213900, CPAR2_206990, CPAR2_600870, ADH2, AGM1, TEA1, CPAR2_804830, CPAR2_502150, CPAR2_407470, SADH, CPAR2_100430,
STB5, CPAR2_805310, CUP2, CPAR2_210590, FDH3, ISN1, LEU3, ZCF9, APE2, CPAR2_406660, GAT1, SFU1, UBA1, ENO1, CPAR2_700480, ZCF3, CPAR2_406490, NAM7, HRT1, HDX1, CPAR2_106770, FPG1, CPAR2_202070, CPAR2_500140, LYS5,
CPAR2_211960, CPAR2_302340, ZCF19, ECM14, CWT1, CPAR2_503950, GLT1, FBA1, BRG1, LEU2, cox2, CKS1, ZNC1, CPAR2_109240, UPC2, ADH1, FGR27, SEC24, CPAR2_405270, IDP1, CPAR2_700900, CPAR2_303430, NCE103, ALK6, CYR1,
ERG25, CTF1, CPAR2_102700, CPAR2_805700, FRS1, MRR1, AHR1, CPAR2_501880, SUC1, DBF4, CPAR2_801370, ARO10, CPAR2_300520, CPAR2_800510, CPAR2_501780, CPAR2_603590, MNS1, CPAR2_202320, END3, FET3, CPAR2_211540, LAP4, MMS21, CPAR2_214120, CPAR2_406550,
ZCF21, CPAR2_206360, CPAR2_800520, RGT1, DAL81, CPAR2_402760, CPAR2_807930, XYL2, THI6, SUT1, MET6, CPAR2_501290, CPAR2_405780, SEF1, CPAR2_101360, CapafMp06.1, CPAR2_214110, GLN3, ZCF23, YFH1, PMI1, MRR2, CPAR2_802190, CPAR2_213130, MLC1,
ZCF30, ASG1, CTA7, CPAR2_803510, MRE11, ZCF17, GIS2, LYS12, CPAR2_302900, CPAR2_106430, CPAR2_207000, CPAR2_701960, CPAR2_206370, CPAR2_401480, FET33, PEX12, CPAR2_102000, CPAR2_202590, UME6, CPAR2_807440, AMO1, CPAR2_602060, DCP2, IFE1, ILV2,
ADA2, IDP2, AXL2, CDC19, ZCF27, ZCF31, IPP1, CPAR2_803940, COX17, WOR2, GZF3, FAS2, LYS143, GAL7, CPAR2_402670, UGA3, ADAEC, CPAR2_808970, ZCF38, CPAR2_804580, CPAR2_204210, ZCF10, CPAR2_213180, ZCF29, PRS5,
CPAR2_302050, UBR1, CPAR2_703270, POL2, CPAR2_502530, CPAR2_300350, PDC11, HIS1, CPAR2_803960, CPAR2_105810, IDH1, ZCF35, IDH2, OFD1, CPAR2_700600, CPAR2_404380, KEM1, CPAR2_200180

Identifier: GO:0046872
Synonyms: metal binding
Parent terms: is a cation binding
Child terms with annotated genes: magnesium ion binding (41); calcium ion binding (12); alkali metal ion binding (1); transition metal ion binding (223)
